neurofilament cytoskeleton organization
Canis lupus familiaris, Gene Ontology annotations

A process that is carried out at the cellular level which results in the assembly, arrangement of constituent parts, or disassembly of cytoskeletal structures comprising neurofilaments and their associated proteins.

Identifier: GO:0060052
Synonyms: neurofilament cytoskeleton organisation
Parent terms: is a intermediate filament cytoskeleton organization
Aspect: biological process
Evidence codes: IEA electronic annotation

Genes annotated directly (1):
- ATF2 (activating transcription factor 2): involved in, IEA
